# Neutrophil

Organism: Homo sapiens
Source: miEAA, Published cell specific mature

microRNAs (19):
- hsa-miR-1260b
- hsa-miR-548d-3p
- hsa-miR-5695
- hsa-miR-4433a-5p
- hsa-miR-1294
- hsa-miR-4676-3p
- hsa-miR-4668-5p
- hsa-miR-6749-3p
- hsa-miR-3155a
- hsa-miR-6818-3p
- hsa-miR-6852-5p
- hsa-miR-1260a
- hsa-miR-491-5p
- hsa-miR-7850-5p
- hsa-miR-550a-3p
- hsa-miR-15b-5p
- hsa-miR-4732-3p
- hsa-miR-551a
- hsa-miR-2115-3p
